very-long-chain enoyl-CoA reductase activity
Schizosaccharomyces pombe, Gene Ontology annotations

Catalysis of the reaction: a very-long-chain 2,3-saturated fatty acyl-CoA + NADP+ = a very-long-chain (2E)-enoyl-CoA + H+ + NADPH. This reaction is the fourth (reduction) step of the four-step fatty acid elongation cycle in the endoplasmic reticulum that extends fatty acids of C-16 or longer with an additional 2-C unit.

Identifier: GO:0102758
Parent terms: is a oxidoreductase activity, acting on the CH-CH group of donors, NAD or NADP as acceptor
Aspect: molecular function
Evidence codes: IBA biological aspect of ancestor

Genes annotated directly (1):
- tsc13 (enoyl reductase): enables, IBA
